Transcription factor: SKOR1 (SKI family transcriptional corepressor 1)
Species: Homo sapiens
Database: ChEA3 tissue library, fibroblast
Content: genes co-expressed with the factor in samples of this tissue

Co-expressed genes (300):
PPP1R2P1, TMEM167AP1, CTD-2006C1.10, RP11-11M20.2, RBPJP7, RP11-111F5.6, RP11-351O1.4, ZNF878, OR2AE1, BNIP3P25, GLULP6, RP11-776K3.1, RP11-225N10.3, BRIX1P1, MTND4P13, RP11-91P24.1, RP4-669P10.19, RP11-440D17.5, TBX19, SH3GL2, CDY4P, PMPCAP1, RP11-802O23.4, FAM187A, CTD-2122P11.1,
LINC02572, OBSCN-AS1, AC009237.11, ARL5AP2, METTL24, EIF4A2P5, CTC-512J14.5, PLGLA, RP11-34P13.16, MYL6P4, MTND4P10, TULP3P1, MYL12AP1, PSMA2P3, CFAP95, AC007253.1, GCSHP3, RP11-182I10.2, COX6CP12, MTND6P15, UBE2CP1, MTND6P9, RP11-1109M24.7, TTLL6, GBA1LP,
RP11-101O6.2, RBPJP5, CTD-2022H16.3, KRT18P18, SLC25A1P5, TNFSF13, AC011530.4, RANBP10, AP000304.12, SNX33, RAD17P1, HOXB13, ACOX2, ZNF571, SMIM1, ABHD16B, RP11-212P7.1, RP4-560B9.4, TBC1D3P2, FBXW2, PNPLA7, CTA-440B3.1, TIA1, TRPV4, C19orf73,
GOLM2P1, RP11-163O19.8, SYTL3, PROC, RPL7AP28, RHBDD1, RP11-203F10.1, TOE1, GDPD5, MMGT1, RNF182, TEKT4, SAR1AP4, HNRNPA1P51, FAM86C1P, MIR1915HG, AMD1P3, RP11-739N20.3, MOCS3, RPS26P35, RP11-723O4.6, MINDY4, ZHX1-C8orf76, CDH12P2, SLC24A1,
CD14, OSBPL7, RPL7AP58, COX5BP6, DUX4L50, CCNJP2, THNSL2, DNAAF19, AIFM3, S1PR1, MARCHF9, RP11-1018J11.1, TOX, RPL7P44, TRAM1L1, ADGRG6, ATP8A2P3, NR1H3, SUMF1, PLG, RP11-453D16.2, SLC68A2P, ATXN1, SPIN3, AC108448.2,
MAFIP, C22orf15, FSBP, CTB-50L17.2, GOLGA6L5P, CCNT2, DIPK2A, IDI2, ETV2, CREB3L4, ABCC11, PKNOX1, LRIG3, COPS4, DDX53, DOLPP1, FBXL4, ISL2, C10orf95, FAR2P4, MINDY3, VPS13B, SCN4B, SOS2, CTD-2623H2.7,
RWDD2A, INTS7, DUX4L27, MRPL15P1, RP11-344N17.12, TOM1, RP11-557J10.3, NDST2, RP11-748H22.1, GLDN, RP11-2J18.1, MARCKS, GNG2, TULP3, TBX15, AC138645.1, SGCZ, EI24P1, CROCCP3, SLC13A3, MAGEE1, ARMC3, TAF6L, RP11-484D4.3, AIP,
RP4-641G12.4, GOLGA6L10, TAF1B, LETMD1, SNX18P3, SNW1, NUDT12, CBX6, CALHM2, CTD-2349B8.1, RP11-256G5.1, SERGEF, ASNSP6, CBX8, RP11-268I9.1, KRT8P30, KRT18P10, HCN3, ALDH9A1, SPATA7, L3MBTL3, CARS1, LRSAM1, RP11-1017G21.3, MUM1,
TRIM16, MYCBP2, RP11-510M2.7, RPSAP60, MTND6P2, FOXO1, PRDX2P2, TRAPPC6A, SAMM50, ARL6IP1P3, CLTCL1, COX6CP6, CCDC74B, USP41P, CDNF, ZNF461, RPL7P56, UBL4B, MOSPD2, KMT5B, CD99L2, ABC7-42391500H16.4, WDR25, VPS16, GBX2,
ADH5P2, WDR91, DCAF5, AC006153.3, CHEK2, CNPPD1, TAF6, NKAPL, C1QTNF6, VDAC1P7, RIOK1, LYSET, NHP2P1, AC005534.6, FOXK2, NSMAF, MPP2, ANP32BP3, TYSND1, ALKBH1, RET, RP11-232L2.1, RP11-379K17.5, E4F1, MRAP,
SURF2, RNF180, HNRNPA3P8, RPL7P30, DYNLT3, SNRPD2P2, RP11-111K18.1, NUDT3, ZFTA, SYTL5, IL10RB, RPL23AP69, ZNF420, RPS15P9, TAMM41, RP4-545C24.5, PCED1B, BACE1, DYNLRB2, XXYAC-YRM2136_A.2, XPC, CTD-2576F9.1, RNF169, ZNF174, RPSAP18,
VPS52, ASNSP1, CRYBB2, NR2C2, GABRE, HOXA11, RPS3AP15, TRAF6, RP11-457M11.6, RPL36AP45, GAPDHP14, AL121578.7, CD300LD, BORCS7-ASMT, SELENBP1, RP11-12D5.5, ARHGAP39, MTSS2, DPH3P1, CD40, FBXO36, SPSB1, PAPOLG, CABLES2, CA11
